GO term: amino acid transport complex
Species: Caenorhabditis elegans
Database: Gene Ontology annotations
Description: A heteromeric protein complex consisting of a multi-transmembrane spanning subunit (the light chain) and a type II glycoprotein subunit (the heavy chain) that functions to transport amino acids across a plasma membrane.
Identifier: GO:1990184
Parent terms: is a plasma membrane protein complex
Aspect: cellular component
Evidence codes: IPI physical interaction; NAS non-traceable author statement

Genes annotated directly (4):
- aat-6 (Amino acid transporter protein 6): part of, NAS PMID:22916205
- aat-1 (Large neutral amino acids transporter small subunit 1): part of, IPI with atgp-2 PMID:14668347
- nrfl-1 (Na(+)/H(+) exchange regulatory cofactor-like protein nrfl-1): part of, NAS PMID:22916205
- atgp-2 (Glycosyl hydrolase family 13 catalytic domain-containing protein): part of, IPI with aat-3 PMID:14668347; IPI with aat-1 PMID:14668347
